Organism: Homo sapiens
Source: miEAA, miRTarBase mature

microRNAs (6):
- hsa-miR-324-5p
- hsa-miR-877-3p
- hsa-miR-335-5p
- hsa-let-7e-5p
- hsa-miR-615-3p
- hsa-miR-1301-3p

microRNA set: COL6A1
